# AUA codon-amino acid adaptor activity

Organism: Drosophila melanogaster
Source: Gene Ontology annotations
Aspect: molecular function
Evidence codes: ISM sequence model

A triplet codon-amino acid adaptor activity that recognizes an AUA codon.

Genes annotated directly (2):
- tRNA:Ile-TAT-1-2 (transfer RNA:Isoleucine-TAT 1-2): enables, ISM PMID:26673694
- tRNA:Ile-TAT-1-1 (transfer RNA:Isoleucine-TAT 1-1): enables, ISM PMID:26673694

Identifier: GO:0033435
Synonyms: ATA codon-amino acid adaptor activity
Parent terms: is a triplet codon-amino acid adaptor activity
